# transcription elongation factor activity

Organism: Sus scrofa
Source: Gene Ontology annotations
Aspect: molecular function
Evidence codes: IBA biological aspect of ancestor; IEA electronic annotation

A molecular function that stimulates the elongation properties of the RNA polymerase during the elongation phase of transcription. A subclass of transcription elongation factors enable the transition from transcription initiation to elongation, while another class rescue stalled RNA polymerases.

Genes annotated directly (2):
- WDR43 (WD repeat domain 43): enables, IEA
- POLR2M (RNA polymerase II subunit M): enables, IEA

Genes annotated directly: enables, IBA; IEA (4):
- EAF2 (ELL associated factor 2)
- TCEA1 (transcription elongation factor A1)
- EAF1 (ELL associated factor 1)
- TEFM (transcription elongation factor, mitochondrial)

Genes annotated directly: enables, IBA (4):
TCEA2, TCEA3, TCEANC, TCEANC2

Identifier: GO:0003711
Parent terms: is a transcription regulator activity
